microRNA set: positive regulation of cell growth
Species: Mus musculus
Database: miEAA, miRPathDB GO Biological process mature

microRNAs (1):
mmu-miR-27a-5p
